Neisseria meningitidis
Homo sapiens, Enrichr library Rare Diseases GeneRIF Gene Lists

Set type: genes associated with a disease
Resource: https://www.ncbi.nlm.nih.gov/gene/about-generif

Genes (101):
- F8 (coagulation factor VIII)
- SERPINE1 (serpin family E member 1)
- MIR146A (microRNA 146a)
- TGFB1 (transforming growth factor beta 1)
- ITGB2 (integrin subunit beta 2)
- CCNG2 (cyclin G2)
- IL1RN (interleukin 1 receptor antagonist)
- KLF1 (KLF transcription factor 1)
- CEACAM6 (CEA cell adhesion molecule 6)
- CD46 (CD46 molecule)
- TLR4 (toll like receptor 4)
- CCL3 (C-C motif chemokine ligand 3)
- CEACAM3 (CEA cell adhesion molecule 3)
- CASP4 (caspase 4)
- F3 (coagulation factor III, tissue factor)
- BPI (bactericidal permeability increasing protein)
- CD86 (CD86 molecule)
- SP1 (Sp1 transcription factor)
- ADRB2 (adrenoceptor beta 2)
- RPSA (ribosomal protein SA)
- SYK (spleen associated tyrosine kinase)
- TLR1 (toll like receptor 1)
- CD14 (CD14 molecule)
- LTA (lymphotoxin alpha)
- ALPK1 (alpha kinase 1)
- IL10 (interleukin 10)
- C7 (complement C7)
- CTCF (CCCTC-binding factor)
- CPB2 (carboxypeptidase B2)
- VWF (von Willebrand factor)
- MIF (macrophage migration inhibitory factor)
- FPR2 (formyl peptide receptor 2)
- IGH (immunoglobulin heavy locus)
- NOD1 (nucleotide binding oligomerization domain containing 1)
- PROCR (protein C receptor)
- NCSTN (nicastrin)
- CTTN (cortactin)
- NANS (N-acetylneuraminate synthase)
- CCL2 (C-C motif chemokine ligand 2)
- VTN (vitronectin)
- IGHA1 (immunoglobulin heavy constant alpha 1)
- MARCO (macrophage receptor with collagenous structure)
- LY96 (lymphocyte antigen 96)
- TIFA (TRAF interacting protein with forkhead associated domain)
- MYD88 (MYD88 innate immune signal transduction adaptor)
- MAPK14 (mitogen-activated protein kinase 14)
- NOTCH4 (notch receptor 4)
- SRC (SRC proto-oncogene, non-receptor tyrosine kinase)
- MAPK9 (mitogen-activated protein kinase 9)
- C5 (complement C5)
- APP (amyloid beta precursor protein)
- FCGR3B (Fc gamma receptor IIIb)
- MBL2 (mannose binding lectin 2)
- ACTN3 (actinin alpha 3)
- C6 (complement C6)
- CFH (complement factor H)
- ATF2 (activating transcription factor 2)
- ITGB1 (integrin subunit beta 1)
- ST3GAL1 (ST3 beta-galactoside alpha-2,3-sialyltransferase 1)
- MMP8 (matrix metallopeptidase 8)
- C4B (complement C4B (Chido/Rodgers blood group))
- ADAM10 (ADAM metallopeptidase domain 10)
- C3 (complement C3)
- CDKN1A (cyclin dependent kinase inhibitor 1A)
- LBP (lipopolysaccharide binding protein)
- CAMP (cathelicidin antimicrobial peptide)
- CCHCR1 (coiled-coil alpha-helical rod protein 1)
- PSEN1 (presenilin 1)
- LGALS3 (galectin 3)
- TNF (tumor necrosis factor)
- CFHR3 (complement factor H related 3)
- PIK3CA (phosphatidylinositol-4,5-bisphosphate 3-kinase catalytic subunit alpha)
- RHOA (ras homolog family member A)
- LST1 (leukocyte specific transcript 1)
- TLR9 (toll like receptor 9)
- CD80 (CD80 molecule)
- CLCN3 (Cl-/H+ antiporter 3)
- FAS (Fas cell surface death receptor)
- CREB1 (cAMP responsive element binding protein 1)
- ST6GAL1 (ST6 beta-galactoside alpha-2,6-sialyltransferase 1)
- SELE (selectin E)
- MAPK8 (mitogen-activated protein kinase 8)
- SMPD1 (sphingomyelin phosphodiesterase 1)
- FCGR3A (Fc gamma receptor IIIa)
- CFP (complement factor properdin)
- CEACAM1 (CEA cell adhesion molecule 1)
- H3C14 (H3 clustered histone 14)
- ADAMTS13 (ADAM metallopeptidase with thrombospondin type 1 motif 13)
- BACE1 (beta-secretase 1)
- SFTPD (surfactant protein D)
- IL1B (interleukin 1 beta)
- TF (transferrin)
- NFKBIE (NFKB inhibitor epsilon)
- CR1 (complement C3b/C4b receptor 1 (Knops blood group))
- TLR2 (toll like receptor 2)
- GZMM (granzyme M)
- BAG6 (BAG cochaperone 6)
- SFTPA1 (surfactant protein A1)
- CDC42 (cell division cycle 42)
- FCGR2A (Fc gamma receptor IIa)
- NFKBIL1 (NFKB inhibitor like 1)
